Squilla maritima: curated Gene Ontology annotations
Source: UniProt-GOA
Evidence codes: EXP inferred from experiment

rRNA N-glycosylase activity (molecular function, GO:0030598)
- P84786 (Ribosome-inactivating protein charybdin): enables, EXP PMID:16817896
